Disease: tricuspid valve prolapse
Species: Rattus norvegicus
Database: Rat Genome Database disease ontology annotations
Description: Abnormal protrusion of one or more of the leaflets of TRICUSPID VALVE into the RIGHT ATRIUM during SYSTOLE. This allows the backflow of blood into right atrium leading to TRICUSPID VALVE INSUFFICIENCY; SYSTOLIC MURMURS. Its most common cause is not primary valve abnormality but rather the dilation of the RIGHT VENTRICLE and the tricuspid annulus.
Identifier: DOID:5644
Synonyms: Tricuspid Valve Prolapses
Parent terms: is a tricuspid valve disease; is a Heart Valve Prolapse
Evidence codes: ISO sequence orthology

Genes annotated directly (4):
- Col2a1 (collagen type II alpha 1 chain): ISO from ClinVar PMID:20179744
- Tgfbr1 (transforming growth factor, beta receptor 1): ISO from ClinVar PMID:16596670
- Tab2 (TGF-beta activated kinase 1/MAP3K7 binding protein 2): ISO from ClinVar PMID:25741868
- Fbn1 (fibrillin 1): ISO from ClinVar PMID:10874320
